Organism: Homo sapiens
Source: Harmonizome dataset Pathway Commons Protein-Protein Interactions
Set type: interacting protein
Association: protein-protein associations from low-throughput or high-throughput protein-protein interaction data
Measurement: association by data aggregation

Genes (590):
A1CF, ABO, ACADVL, ACBD5, ACLY, ACP1, ACSL3, ACSL5, ACTB, ACTG1, ACTN1, ACTN4, ADAP1, ADD1, ADD3, AGPS, AHNAK, AIMP1, AIMP2, AIP, AKT1, ALDH1B1, ALYREF, ANXA11, ANXA6,
AP1B1, AP2B1, AP3D1, AP3S1, API5, ARCN1, ARF1, ARF3, ARF4, ARF5, ARF6, ARHGAP1, ARHGAP8, ARHGEF7, ARL1, ASF1A, ASPH, ATIC, ATP1A1, ATP6V0A1, ATP6V1A, ATR, AUH, B3GAT3, BCLAF1,
BUD23, BYSL, BZW1, BZW2, C19orf53, CAND1, CAPRIN1, CAPZA1, CAPZB, CCDC8, CD44, CD46, CD81, CD9, CDC42, CDC42BPB, CDC5L, CDH1, CDK1, CDK2, CFL1, CFTR, CHCHD1, CHMP2A, CHMP4B,
CLDN3, CLIC1, CLTC, CNBP, CNN2, CNOT9, COBLL1, COPA, COPB1, COPB2, COPZ1, CPNE1, CPSF1, CPSF2, CPSF6, CPSF7, CPT1A, CSDE1, CSE1L, CSK, CTNNB1, CTNND1, CUL3, CYFIP1, CYTH1,
CYTH2, CYTH3, DARS1, DAZAP1, DBR1, DCTN2, DDX1, DDX17, DDX18, DDX21, DDX3X, DDX3Y, DDX42, DDX5, DDX54, DDX6, DECR1, DHX15, DHX9, DIAPH1, DIS3, DKC1, DNAJC9, DNM2, DPY30,
DRG1, DSTN, DTYMK, DUS3L, DUSP23, DYNC1H1, DYNC1I2, DYNC1LI1, DYNC1LI2, ECPAS, EEF2, EFTUD2, EHD1, EHD4, EHHADH, EIF2S1, EIF2S2, EIF2S3, EIF3A, EIF3F, EIF4B, EIF4G1, EIF4H, ELAVL1, EMG1,
EML4, EPB41L2, EPCAM, EPRS1, ERAP1, ERI1, ESYT1, ETHE1, EWSR1, EXOSC4, EXOSC6, EZR, FANCI, FAR2, FASN, FASTKD2, FBL, FDFT1, FEN1, FLNA, FLNB, FLNC, FN1, FNTA, FUBP1,
FUS, FXR1, G3BP1, G3BP2, G6PD, GAPDH, GAR1, GCN1, GEMIN5, GET4, GNPAT, GTF2B, GTF2E2, GTF2I, GUF1, H1-0, H1-4, H3-3A, H4C6, HADHA, HADHB, HDLBP, HEXIM1, HEXIM2, HKDC1,
HLA-A, HLA-B, HLA-H, HMGB1, HMGB2, HMGB3, HNRNPA0, HNRNPA1, HNRNPA2B1, HNRNPA3, HNRNPAB, HNRNPD, HNRNPDL, HNRNPF, HNRNPH1, HNRNPH3, HNRNPK, HNRNPL, HNRNPLL, HNRNPR, HNRNPU, HSD17B4, HSDL2, HSPA1B, HSPA8,
HSPA9, IFIT5, IGF2BP1, IGF2BP2, IGF2BP3, IK, ILF2, ILF3, IPO7, IQGAP1, IQGAP2, ITGA2, ITGA3, ITGA6, ITGB1, ITGB4, KARS1, KHDRBS1, KHSRP, KIF5B, KPNB1, KRAS, LAD1, LBR, LDHA,
LGALS3, LGALS4, LIG3, LLGL2, LRPPRC, LRRC57, LRRC59, LRRFIP1, LSM1, LSM14A, LSM14B, LSM2, LSM3, LSM6, LSM7, LUC7L, LUC7L2, LYZ, MAGED2, MAP2K3, MAP4, MAPK1, MAPK14, MAPKAPK2, MAPKAPK3,
MARCKS, MARS1, MAZ, MCM3, MCM5, MICU1, MKNK1, MKNK2, MOGS, MPHOSPH10, MRM3, MRPL16, MRPL22, MRPL30, MRPL45, MRPL46, MSH2, MSH6, MSN, MTREX, MX1, MYH14, MYH9, MYL12A, MYL6,
MYL6B, MYO18A, MYO1D, MYO1E, NAA15, NAA38, NACA, NDUFB5, NEB, NELFB, NFATC2IP, NIPSNAP1, NIPSNAP2, NMT1, NOA1, NOB1, NOLC1, NONO, NOP9, NPLOC4, NSDHL, NSF, NSUN2, NTPCR, NUCLEOLIN,
NUDT21, NUDT4, NXF1, OBSL1, PABPN1, PAN2, PARP1, PBXIP1, PCBP1, PCBP2, PCDH7, PDF, PDS5A, PDZD8, PECR, PEG10, PEG3, PES1, PFKL, PFKP, PGAM1, PHB1, PHGDH, PHLDB1, PIGS,
PITPNB, PKM, PKN2, PLEC, PLEK2, PLK1, PLLP, PLS1, PLXNB2, POLD1, POLR1C, POLR2E, POLR2H, POLR3A, POLRMT, POP5, POTEE, PPP1CA, PRKDC, PRKN, PRPF19, PRPF31, PRRC1, PRRC2A, PSPC1,
PTBP1, PTGES2, PTGFRN, PTPN1, PTPN9, PUF60, PUS7, QARS, RAB11A, RAB1A, RAB21, RAB5B, RAB5C, RAB6A, RAB7A, RAB8A, RABL6, RAC1, RAC2, RACK1, RALA, RALB, RAN, RANBP1, RANGAP1,
RARS1, RBM12, RBM14, RBM15, RBM19, RBM27, RBM39, RBM42, RBMX, RDX, RECQL, REPS1, RFC1, RFC4, RHEB, RHOC, RHOG, RNMT, RPL17, RPL22, RPL23, RPL23A, RPL24, RPL26, RPL26L1,
RPL3, RPL31, RPL35, RPL36A, RPL38, RPL5, RPL8, RPN1, RPN2, RPP30, RPRD1B, RPS10, RPS11, RPS12, RPS13, RPS14, RPS15A, RPS17, RPS18, RPS2, RPS23, RPS24, RPS25, RPS26, RPS27,
RPS28, RPS29, RPS3, RPS3A, RPS4X, RPS4Y2, RPS6, RPS6KA4, RPS7, RPS8, RRAS, RRP12, RRP1B, RSL1D1, RTCB, RTRAF, SAMHD1, SAR1A, SARNP, SART1, SCCPDH, SCP2, SDAD1, SEC22B, SEPTIN11,
SEPTIN2, SEPTIN7, SEPTIN9, SERBP1, SF3A3, SF3B1, SF3B3, SFPQ, SFXN1, SGPL1, SLC25A1, SLC25A24, SLC25A3, SLC25A5, SLIRP, SLK, SMARCC1, SMU1, SNAPIN, SND1, SNRNP200, SNRPA1, SNRPB2, SNRPD1, SNRPD2,
SNRPD3, SNX2, SNX5, SPATS2L, SPTAN1, SPTBN1, SQOR, SREK1, SRP14, SRP54, SRP68, SRP72, SRP9, SRPK1, SRRT, SRSF11, SRSF2, SRSF3, SRSF5, SRSF6, SRSF7, SSB, SSRP1, STARD10, STRAP,
STX3, STXBP5, SUB1, SUPT5H, SYNCRIP, TAF15, TAGLN2, TBC1D4, TBL2, TCEAL1, TFAM, TFPI, TFRC, THRAP3, TIA1, TLN1, TMEM109, TMEM214, TMEM33, TMOD2, TMOD3, TPD52, TPD52L2, TPM3, TRA2B,
TRAPPC3, TRIM25, TRIM28, TRMT112, TRMT6, TRMT61A, TSLIG2, TSLIG3A, TSLIG3B, TSPAN8, TTC39B, TUBB, U2AF1, U2AF2, UBAP2L, UBC, UBE2N, UCK2, USP10, USP11, USP39, USP7, VPS4B, VPS51, VSNL1,
VTA1, WASHC2C, WASHC3, WASHC4, XPO1, XPO7, XRCC5, XRCC6, XRN2, YTHDF2, ZBTB43, ZC3H15, ZC3H4, ZNF787, ZRANB2

Set: MARCKSL1
MARCKS-like 1. This gene encodes a member of the myristoylated alanine-rich C-kinase substrate (MARCKS) family. Members of this family play a role in cytoskeletal regulation, protein kinase C signaling and calmodulin signaling. The encoded protein affects the formation of adherens junction. Alternative splicing results in multiple transcript variants. Pseudogenes of this gene are located on the long arm of chromosomes 6 and 10. [provided by RefSeq, Jun 2012] (NCBI Entrez Gene Database, 65108)
Link: http://www.ncbi.nlm.nih.gov/gene/65108
